microRNA set: SLC25A24
Species: Homo sapiens
Database: miEAA, miRTarBase mature

microRNAs (6):
hsa-let-7b-5p, hsa-miR-374a-5p, hsa-miR-374b-5p, hsa-miR-1305, hsa-miR-4275, hsa-miR-335-3p
